GO term: cellular response to light stimulus
Species: Caenorhabditis elegans
Database: Gene Ontology annotations
Description: Any process that results in a change in state or activity of a cell (in terms of movement, secretion, enzyme production, gene expression, etc.) as a result of a light stimulus, electromagnetic radiation of wavelengths classified as infrared, visible or ultraviolet light.
Identifier: GO:0071482
Parent terms: is a response to light stimulus; is a cellular response to radiation
Child terms with annotated genes: cellular response to UV (4); cellular response to blue light (1)
Aspect: biological process
Evidence codes: IBA biological aspect of ancestor

Genes annotated directly: involved in, IBA (5):
ZK813.5 sro-1 npr-3 nmur-3 F57C9.6

Further genes annotated to more specific terms (5):
- ercc-1 (ERCC1-like central domain-containing protein)
- cpr-4 (Cathepsin B-like cysteine proteinase 4)
- R04F11.3 (DNA polymerase delta subunit 3)
- xpa-1 (XPA C-terminal domain-containing protein)
- lite-1 (High-energy light unresponsive protein 1)
